Phenotype: dyskeratosis
Species: Mus musculus
Database: Mouse Genome Informatics, Mammalian Phenotype annotations of single-gene genotypes
Description: premature keratinization in individual epithelial cells that have not reached the keratinizing surface layer; dyskeratotic cells generally become rounded and they may break away from adjacent cells and fall off
Identifier: MP:0009563
Parent terms: is a abnormal skin morphology

Genes whose perturbation gives this phenotype (1):
- Dkc1 (dyskeratosis congenita 1, dyskerin): Dkc1<tm1Ppp>/Y PMID:12522253
